Organism: Rattus norvegicus
Source: Gene Ontology annotations
Aspect: biological process
Evidence codes: IEA electronic annotation; ISO sequence orthology; ISS sequence or structural similarity

Genes annotated directly (8):
- Ptpn2 (protein tyrosine phosphatase, non-receptor type 2): involved in, ISS; ISO
- Gata2 (GATA binding protein 2): acts upstream of or within, ISO
- Thoc5 (THO complex subunit 5): acts upstream of or within, ISO
- C1qc (complement C1q C chain): involved in, ISO
- Zbtb46 (zinc finger and BTB domain containing 46): acts upstream of or within, ISO
- Taok3 (TAO kinase 3): involved in, ISS; IEA
- Adipoq (adiponectin, C1Q and collagen domain containing): involved in, ISO
- Qki (QKI, KH domain containing RNA binding): involved in, ISS; ISO

GO term: negative regulation of macrophage differentiation
Any process that stops, prevents, or reduces the frequency, rate or extent of macrophage differentiation.
Identifier: GO:0045650
Synonyms: down regulation of macrophage differentiation; down-regulation of macrophage differentiation; downregulation of macrophage differentiation
Parent terms: is a negative regulation of myeloid leukocyte differentiation; is a regulation of macrophage differentiation
Regulates: negatively regulates macrophage differentiation
